chronic ulcer of skin
Homo sapiens, Rat Genome Database disease ontology annotations

An ULCER of the skin and underlying tissues.

Identifier: DOID:8549
Synonyms: callous ulcer; indolent ulcer; skin ulcer; skin ulcers
Parent terms: is a skin disease; is a Ulcer
Child terms with annotated genes: Buruli ulcer disease (1); ulcer of lower limbs (24); pyoderma gangrenosum (10); decubitus ulcer (5)
Evidence codes: EXP inferred from experiment; IAGP association of genotype and phenotype; IDA direct assay; IEP expression pattern; ISO sequence orthology

Genes annotated directly (11):
- NGF (nerve growth factor): EXP from CTD PMID:24244623
- PDGFRA (platelet derived growth factor receptor alpha): ISO PMID:16383039
- FGF2 (fibroblast growth factor 2): IDA PMID:19638336
- LAMA3 (laminin subunit alpha 3): EXP from CTD PMID:12915477
- PDGFA (platelet derived growth factor subunit A): ISO PMID:16383039
- ICAM1 (intercellular adhesion molecule 1): IEP PMID:8099861
- GNAQ (G protein subunit alpha q): IAGP from ClinVar PMID:23656586
- MMP9 (matrix metallopeptidase 9): susceptibility, IAGP PMID:21455563
- PEPD (peptidase D): EXP from CTD PMID:16470701
- PLCB3 (phospholipase C beta 3): ISO PMID:10669417
- ITGB2 (integrin subunit beta 2): EXP from CTD PMID:9653089

Further genes annotated to more specific terms (36):
ADIPOQ, AGER, CRP, CXCL10, ESR2, FGFR2, GJA1, H19, HFE, HIF1A, HSPA1B, IGF1, IL10, IL15, IL1B, IL2RA, ITGAM, KDR, LEPR, MASP2, MBL2, MC4R, MEFV, MIR17, MIR21,
MIR210, MMP2, NLRP3, NOD2, NOTCH1, PLAT, PSTPIP1, PTX3, SLC11A1, TLR4, VEGFA
